Organism: Homo sapiens
Source: Enrichr library Jensen DISEASES
Set type: genes associated with a disease
Resource: http://diseases.jensenlab.org/

Genes (35):
- AMD1 (adenosylmethionine decarboxylase 1)
- ANKMY1 (ankyrin repeat and MYND domain containing 1)
- APOL1 (apolipoprotein L1)
- CD200R1L (CD200 receptor 1 like)
- CD40LG (CD40 ligand)
- CDS1 (CDP-diacylglycerol synthase 1)
- COL27A1 (collagen type XXVII alpha 1 chain)
- CPZ (carboxypeptidase Z)
- CYP51A1 (cytochrome P450 family 51 subfamily A member 1)
- DECR1 (2,4-dienoyl-CoA reductase 1)
- DNAH10 (dynein axonemal heavy chain 10)
- GALE (UDP-galactose-4-epimerase)
- GLRX (glutaredoxin)
- GLRX2 (glutaredoxin 2)
- HP (haptoglobin)
- HPR (haptoglobin-related protein)
- ISYNA1 (inositol-3-phosphate synthase 1)
- LARS2 (leucyl-tRNA synthetase 2, mitochondrial)
- MAPK15 (mitogen-activated protein kinase 15)
- MARS1 (methionyl-tRNA synthetase 1)
- ODC1 (ornithine decarboxylase 1)
- PAQR7 (progestin and adipoQ receptor family member 7)
- POLI (DNA polymerase iota)
- RBKS (ribokinase)
- RSPH3 (radial spoke head 3)
- SRM (spermidine synthase)
- TBCCD1 (TBCC domain containing 1)
- TBPL1 (TATA-box binding protein like 1)
- TBR1 (T-box brain transcription factor 1)
- TENT2 (terminal nucleotidyltransferase 2)
- TEX35 (testis expressed 35)
- TIMM17A (translocase of inner mitochondrial membrane 17A)
- TIMM50 (translocase of inner mitochondrial membrane 50)
- TUT1 (terminal uridylyl transferase 1, U6 snRNA-specific)
- TWF1 (twinfilin actin binding protein 1)

Gene list: Sleeping sickness
